Organism: Mus musculus
Source: Enrichr library MGI Mammalian Phenotype Level 4 2024
Set type: genes associated with a phenotype
Resource: http://www.informatics.jax.org/

Genes (22):
Col10a1 Fgfr1 Fstl1 Hoxb4 Hoxd3 Hoxd4 Kmt2a Tbx1 Mbtd1 Mllt3 Nkx3-2 Pax1 Pkdcc Psip1 Rara Rarg Ring1 Ski Tasp1 Tbx15 Tenm4 Wnt3a

Gene list: Abnormal Cervical Axis Morphology MP:0004608
